GO0047184 1 acylglycerophosphocholine o acyltransferase activity
Mus musculus, miEAA, miRWalk GO mature

microRNAs (3):
mmu-miR-149-5p, mmu-miR-181a-5p, mmu-miR-340-5p
